cellular response to arsenic-containing substance (GO:0071243)
Rattus norvegicus, miEAA, GO Annotations indirect mature

microRNAs (6):
rno-let-7a-5p, rno-let-7d-5p, rno-let-7e-5p, rno-miR-29b-1-5p, rno-miR-34a-5p, rno-miR-494-3p
